Relations of Homo sapiens PRDM2 in MSigDB transcription factor motif sets, through Pathway Commons

PRDM2 has its expression controlled by HNF1A; LEF1; NF1; POU2F1; TCF4.